# phytosteroid biosynthetic process

Organism: Arabidopsis thaliana
Source: Gene Ontology annotations
Aspect: biological process
Evidence codes: IMP mutant phenotype

The chemical reactions and pathways resulting in the formation of phytosteroids, steroids that differ from animal steroids in having substitutions at C24 and/or a double bond at C22. Phytosteroids are so named because they occur in higher plants; some, notably ergosterol, are also found in fungi.

Genes annotated directly (2):
- CB5LP (cytochrome B5-like protein): involved in, IMP PMID:40929254
- LAS1 (lanosterol synthase 1): involved in, IMP PMID:19139393

Further genes annotated to more specific terms (23):
AT1G73340, AT3G44970, BAT1, BEN1, BR6OX1, BR6OX2, CPD, CYP702A2, CYP702A3, CYP702A5, CYP702A6, CYP702A8, CYP708A1, CYP708A2, CYP724A1, CYP87A2, CYP90D1, DET2, DWF1, DWF4, DWF5, ROT3, STE1

Identifier: GO:0016129
Synonyms: phytosteroid anabolism; phytosteroid biosynthesis; phytosteroid formation; phytosteroid synthesis
Parent terms: is a steroid biosynthetic process
Child terms with annotated genes: brassinosteroid biosynthetic process (23)
